# lamivudine

Organism: Homo sapiens
Source: DSigDB
Evidence: approved drug, PubChem bioassay activity

Targets (3):
- ABCC1 (ATP binding cassette subfamily C member 1 (ABCC1 blood group))
- ABCC2 (ATP binding cassette subfamily C member 2)
- ABCC3 (ATP binding cassette subfamily C member 3)
